Organism: Homo sapiens
Source: ChEA3 tissue library, osteoblast
Content: genes co-expressed with the factor in samples of this tissue

Co-expressed genes (300):
ZNF605 ZNF117 SMG1P7 SLC2A11 TTC21A GATAD1 BTBD19 ATP6V0A1 TRIM66 MKNK1 ZNF83 LAT FAM231D PPIP5K1 NBPF12 ZNF415 ZNF846 MT-ND6 LRRC37A3 ZNF875 ERV3-1 CLN8 ZSCAN18 PPFIA1 ZMYM6
SCAND2P MZF1 C5AR1 QRICH2 CCDC158 HERC2P9 ZNF677 POLN ZNF234 CCDC191 GOLGB1 MYL5 CCPG1 NBPF11 RABL2B CYP4V2 SLC46A3 RP4-800G7.2 SLC22A15 CTD-2331H12.5 ZNF493 MT-ND5 RABL2A TMPRSS9 GTF2IP20
EZH1 NFAT5 GCNA ZNF577 RP11-206L10.2 AGAP6 ZNF528 ZNF841 CATSPER2 FAM157A FADS3 STX7 CCDC154 RP13-104F24.1 SYNE4 SUPT7L PLA2G12A PLBD2 RP11-927P21.5 IQCN KIAA1671 PABPC1L GOLGA8N ACAD11 RP11-1212A22.4
KCP ALS2CL ZNF224 ZNF761 NPIPA1 CSAD ZNF419 PACS2 TCTN1 ACCS LUM ZNF600 KLC1 HOOK2 DENND6B GLRB CYP2E1 RP13-104F24.3 RSRP1 HYDIN2 SPTBN4 GARIN1A SPIRE1 PLXNA3 CELF6
ANKRD42 CH17-5A7.1 RTN4 ELMOD3 THTPA CALML6 CLEC18A KLKB1 CCDC40 OGT ECHDC2 CTLA4 NCOA3 SPIN3 EME2 GTPBP2 AF011889.5 NPIPB5 FAM219B ZFAND5 PTPRM EGR2 ZNF549 TTLL3 WDR97
TTC14 NDST2 NSUN5P1 RP11-34P13.15 MT-ND4L HEXA UBE2Q2P1 NALCN CTD-2245F17.3 ARVCF EP400P1 PARP6 ANKRD20A5P IDUA ATOSA RNPC3 ZNF84 CYP4F35P AP1G2 PKD1P6 ZNF397 GTF2IP12 FAM13B ZNF365 MAST2
RP11-49C9.2 SLC23A3 MYO1D VPS41 HCN3 SPTBN5 ZSCAN30 AMT SH3YL1 INTS3 CLTCL1 ABCA2 ARSG USP6 RENBP PLEKHH2 SLC36A1 WHAMMP2 DLEC1 RILPL1 SCART1 GLI4 MRNIP RNF146 PIGG
UBE2G2 IDS PHLDB1 RP11-295K3.1 KRABD4 DYNC2I1 SERINC1 TRIM52 LCNL1 ALDH5A1 GLS TPP1 ZNF529 NT5C2 CBFA2T2 OSBPL2 RHOT1P1 MAST3 CCN6 GPR135 IFITM10 TMEM150A ZNF329 ZNF737 TUBE1
NLRP1 ZNF432 STAG3L5P PKD1P1 RP11-34P13.16 AC016582.2 ANKRD30BP1 AOPEP KCTD7 ZNF225 HPS5 ZNF251 NIBAN1 LRRC2 WNK1 FLYWCH1 AP000347.2 CRMP1 LHX4 TPD52L1 ZNF862 SPAG17 AC074141.3 NFE2L1 AGO4
PILRB HSPA12A GLB1L2 CCDC9B ZNF135 USP32P1 SERINC3 ALG13 MAN2B2 NDUFAF7 AC024560.3 NPIPB4 SARAF SEL1L ITGA11 LAMP2 ASAH1 RRN3P1 FLCN RSKR USP32P3 ARMCX3 BCO2 UBAP1L AL589743.1
ZNF23 MED15P6 C19orf12 ZNF767P ZNF470 RP11-309L24.4 ITIH4 N4BP2L2 SGIP1 DDR2 ZFP2 NRBP2 RCOR3 AC255093.2 GABBR1 LINC01347 ZNF10 NF1P4 RP11-443P15.2 SETD4 CROCCP3 PROM2 CCDC159 ZNF333 GSN
PDLIM2 GLB1L3 FAM227A APBB3 RP11-32B5.1 ZNF587 DYNLT4 AC138969.4 CLCN6 ZNF514 RRAGB EFHD1 UNC5B MT-ND3 LINC00328-2P DNAH1 DMGDH MARVELD2 RP11-949J7.8 RNF6 RP11-419C5.2 TEP1 MT-CYB TMEM67 DNASE2

Transcription factor: ZNF320 (zinc finger protein 320)
